Organism: Homo sapiens
Source: ChEA3 tissue library, colon
Content: genes co-expressed with the factor in samples of this tissue

Co-expressed genes (300):
CA5A, ZNF347, ZNF793, LRRC57, KCNJ6, GRAMD4P3, ZBTB8A, GABPB2, CTD-2521M24.4, RPS6KA5, AC073065.3, ZNF506, ZNF70, RP11-153I24.5, RP11-570L14.1, C5AR2, TRIM72, TAF8, CRX, ZNF554, C15orf40, WDR31, RP11-124D2.7, SLC35E3, AC110926.4,
ZNF426, RP4-701O16.5, ZBTB8B, RP11-307A17.2, GEMIN6, ZNF850, ZNF556, TMEM192, ZNF26, MYLK3, IGHVII-30-43, CFAP97D1, SAG, ZNF66, HELB, YIPF4, TSPAN10, ASTN2, ZNF383, ADAMTSL3, CDHR4, METTL21A, RP11-536C10.3, XPNPEP3, AL354828.1,
FAM221A, HNRNPA1P40, CNKSR3, TMEM212, MAB21L3, FUT8, AGO3, ZNF8, RIMS2, ZBTB25, KIAA1328, ATXN3, E2F3P2, SHISA9, ZNF726, ZNF766, AC005176.2, AC111200.2, CTC-539A10.7, WDPCP, IRGQ, PCDH11Y, ZNF713, RP11-566K19.12, TRIM73,
TMEM45A, NPFFR1, ZNF382, DNAAF1, MTO1, RP11-331G2.6, ZNF791, BORCS8, SLC27A5, ZNF490, NKAP, CEACAM22P, CYP3A43, ZNF585B, PCDHGA6, SLC36A2, PGBD4, NEDD4, P2RX5-TAX1BP3, AS3MT, AP1M1, RNF115, STAC2, SVOP, GOLGA6L22,
ZNF90, SLC26A8, ASB3, CFAP74, ZNF527, LRCH3, KPNA5, MROH7, RP11-586D19.1, RP11-208P4.1, CFAP54, WTIP, CCDC122, KCNG4, FAM228B, ZNF283, FLG2, ODF2L, HMGB1P39, AL136097.1, LYRM4, MLANA, FAM153CP, RILPL2, SSTR2,
FTO, ZNF431, DAND5, ARL10, NME7, TMEM116, ZNF891, HNRNPA1P54, CCDC90B, LIN28A, SFT2D2, PRSS27, MORC4, AC004813.1, C2orf81, TCF23, HTN3, HAP1, USP8, ABCA13, LAMB4, CCDC125, ORAI2, TERB1, NANOG,
DNAL1, MORN3, RP11-47I22.4, TRIM41, LDHBP1, ZNF445, CTC-281F24.3, MPV17L, GTF2IRD2, XKR4, RPS6P20, RIPPLY3, TTC7B, C12orf76, NIFKP4, TRUB2, ZNF843, HEMK1, RNF222, RP11-231P20.2, RP11-15G8.1, TMEM182, CTRC, ZNF101, AC019109.1,
SCAI, KYNU, CHST12, CCNB3P1, PSMD9, SYNPO2L, OPA3, GFOD2, FRRS1L, HYPK, CYP4F8, RP11-77H9.1, RP11-624J6.2, ZSCAN30, PCSK5, ACBD7, AC017081.1, AC017081.3, MAS1, ZNF765, SEPTIN7P2, INTU, CIMIP5, MTND2P12, CYSLTR1,
AC109486.1, AF111168.1, KCNE4, ZNF677, CA5B, MYT1L, OLA1P3, CYP1A2, RNFT2, CLN5, SCAND2P, KCNB1, CACNA1A, ATP6V0A2, SOD2, PKD1L2, PGM5P2, IAPP, RBM22P2, ATP9B, AP4S1, RILPL1, DENND2C, RAD51D, DNAJC5B,
GATD1, SPACA9, RPAP2, KIF6, CSPG4P12, MIPOL1, ZNF583, PCDHA9, FAM241A, HTN1, TARM1, ZNF788P, RP11-10O17.1, MCF2L2, ST3GAL2, ZNF562, SYT5, REXO1L1P, GPR82, ELMOD1, ARIH2OS, FAM227A, HOGA1, BTBD19, FSIP2,
ADGRD2, PXMP4, CYB5R5, HINFP, FRK, C4orf36, AC074019.2, FBXL18, KLRD1, DIRAS2, RP5-1000K24.2, ZNF674, SCD5, ANKLE2, CACNG8, ZFP14, RPP14, SPMIP5, ELOCP33, ZNF774, HERC2P8, RP11-169L17.3, PPIAL4G, ORC4, USP33,
PRR19, SFXN2, XXBAC-BCX105G6.12, PLA2G2C, ABCB5, FAM74A4, C8orf34, LDHAL6CP, MAP1LC3C, STK33, TRMT9B, VWA5B1, YWHAQP5, CCDC158, HERC2P5, AACS, FBXO48, PACRGL, BLOC1S6, SLC4A8, RHD, AC105339.1, OR7D2, PRND, ZNF670-ZNF695

Transcription factor: ZNF665 (zinc finger protein 665)
